# ZNF223 (zinc finger protein 223)

Organism: Homo sapiens
Source: ChEA3 tissue library, breast
Content: genes co-expressed with the factor in samples of this tissue

Co-expressed genes (300):
ZNF140, AC084219.2, ZNF614, ZNF227, ZNF77, ASB14, CTD-2528L19.4, ZNF222, ZFP1, DDX53, ZNF260, ZNF823, ZNF569, LRIF1, ZNF112, ZNF180, TPRKBP2, RP11-15K19.2, ZNF627, C3orf38, ABHD17B, AC010547.9, ZNF559-ZNF177, MTCYBP20, TIGD7,
ZNF833P, COG6, LARP4, ANKEF1, OR2C3, LYSMD3, GNA13, ARFIP1, SNX14, NUDT12, ZNF510, ZNF420, ZNF564, MAP4K3, TIGD4, FAM199X, ZNF322, PDIK1L, NLRP9, SHLD1, RBAK, ZFP69, MIER3, UMAD1, ATPSCKMT,
HS2ST1, SLC25A14P1, ZBTB33, RP5-874C20.8, ZNF761, CATSPER3, ZBTB6, APIP, ZNF134, PMF1-BGLAP, PRPSAP2, ZNF155, PARG, ZSCAN32, SLC35A5, TMEM59, ZNF229, ZBTB5, SLC10A7, RP11-96L14.8, OR5AS1, GTF3C3, ZNF625-ZNF20, FASTKD3, CUTC,
ASF1A, ZNF443, CCDC178, SEL1L2, ZNF285BP, UBE4A, PGM3, ATG4A, WDR5B, MLLT10P1, VN1R83P, LRRC1, ZFYVE16, ATG5, TLCD4-RWDD3, LMBRD2, ZBTB11, SUCO, RC3H2, CHIC1, ZNF30, PHF6, RP13-685P2.7, DCLRE1CP1, AC002985.3,
MTCYBP17, TRMT10A, MTM1, RSPRY1, CTD-2026G22.1, B4GALT4, CC2D2B, FBXO3, CANX, GTF2H1, PTH2R, TNNT3, OSBPL11, SSR1, TOR1AIP1, RP11-723O4.3, AC097374.2, DHRS7C, SLN, RNF6, UBBP5, TRDN, RP11-360O19.1, RMP64, RHOXF1,
GLMN, CES1P1, BTBD8, MTNAP1, AL022067.1, RANBP9, GOT1L1, COPB1, ZNF75D, HCFC2, HFM1, TMEM167A, G2E3, MBD4, TMEM184C, VTA1, ZFP28, FERP1, SAMTOR, ARHGAP42P1, MYOT, PNPT1P1, RNGTT, MAGT1, RP11-40F6.1,
PDCL, SNIP1, GSTA8P, RP1-172I22.1, MYL2, USP12, COP1, ZBTB26, ZNF184, SCYL2, DNAJA2, PTP4A2, ZNF235, CRYZ, AC023128.2, RP1-131F15.2, ZUP1, RP11-90K18.1, ZNF132, RAG1, SPAST, ORC3, ZNF12, HIBCH, ALS2,
TSTD2, FBXO8, RP4-724P12.1, IPMK, MYF6, RP11-110I1.5, SGMS1, ZNF845, GFM2, ZNF304, ZZZ3, MCM9, TMED7, FPGT, SNX13, RP1-97D16.1, UBE2D1, ZKSCAN8P1, ZNF146, CMTR2, USP46, LARP4P, CEP70, YY2, PSMD10,
ZNF654, WDR47, LZIC, SUGT1P2, NCBP1, RBM12B, WDSUB1, DPM1, SNX4, SLC35A1, STX17, PLS1, IMPG1, DDX6, ZPBP2, DCUN1D1, OR1R1, SLC35F5, KIAA0232, NBEA, PGAM1P3, PLEKHA8, PLK2, RP11-616L12.4, ARHGAP12,
ZNF449, ZNF606, EXOC6, ZBED8, HNRNPLL, TAF7, ZNF658B, ETF1P3, GTF2A1, ZDHHC13, PHTF1, ZNF480, ERVK3-1, SOCS4, CABYRP1, FAM76B, ZNF734P, OTUD6B, MAP10, ME1, RAD17, LRATD2, NEK11, CTD-3187F8.6, ZNF816,
TAF9B, SCAMP1, TRIM63, TIGD2, HSD3B1, ACAP2, ZNF354C, FAM181B, BLOC1S5-TXNDC5, KRR1P1, RP11-504P24.5, NAA50, AC004899.3, RP11-678B3.1, SMIM13, RP11-1017G21.3, VN1R51P, RPL39P36, AC092570.1, CBX3P8, RP3-347M6.3, WDR82P1, ATR, ZNF616, LTO1,
ZCCHC9, AC087350.1, CUL3, TIMM9P2, KCNG3, GPHRA, LRRC37A17P, SLC35B3, AP3B1, ARL5B, NANP, SETMAR, IKZF2, RIPPLY1, RLF, TDP2, OBI1, FANCM, POT1, CH507-254M2.4, DLG1, PTPRK, NRAP, STRN, RP11-23J9.7
